# Sumatriptan

Organism: Homo sapiens
Source: Harmonizome dataset HMDB Metabolites of Enzymes
Set type: metabolite
Association: protein-metabolite associations by manual literature curation
Measurement: association by literature curation

A sulfonamide that consists of N,N-dimethyltryptamine bearing an additional (N-methylsulfamoyl)methyl substituent at position 5. Selective agonist for a vascular 5-HT1 receptor subtype (probably a member of the 5-HT1D family). (Chemical Entities of Biological Interest Ontology, CHEBI_10650)

Genes (10):
- AKT1 (AKT serine/threonine kinase 1)
- BRSK1 (BR serine/threonine kinase 1)
- HTR1B (5-hydroxytryptamine receptor 1B)
- HTR1D (5-hydroxytryptamine receptor 1D)
- HTR1F (5-hydroxytryptamine receptor 1F)
- HTR2B (5-hydroxytryptamine receptor 2B)
- IKBKB (inhibitor of nuclear factor kappa B kinase subunit beta)
- MAOA (monoamine oxidase A)
- MAPK1 (mitogen-activated protein kinase 1)
- MAPK3 (mitogen-activated protein kinase 3)

Link: http://www.hmdb.ca/metabolites/HMDB05037
